microRNA set: Adenovirus Infection
Species: Homo sapiens
Database: miEAA, HMDD precursor

microRNAs (75):
- hsa-mir-181b-1
- hsa-mir-328
- hsa-mir-17
- hsa-mir-452
- hsa-mir-519a-1
- hsa-mir-18b
- hsa-mir-744
- hsa-mir-1302-1
- hsa-mir-655
- hsa-mir-101-2
- hsa-mir-125b-2
- hsa-mir-1302-5
- hsa-mir-196b
- hsa-mir-421
- hsa-mir-1302-8
- hsa-mir-27b
- hsa-mir-34a
- hsa-mir-619
- hsa-mir-378a
- hsa-mir-589
- hsa-mir-25
- hsa-mir-627
- hsa-mir-1246
- hsa-mir-1302-6
- hsa-mir-582
- hsa-mir-362
- hsa-mir-191
- hsa-mir-374b
- hsa-mir-1302-2
- hsa-mir-320c-2
- hsa-mir-1302-3
- hsa-mir-193b
- hsa-mir-18a
- hsa-mir-635
- hsa-mir-650
- hsa-mir-338
- hsa-mir-148b
- hsa-mir-1184-1
- hsa-mir-146b
- hsa-mir-1247
- hsa-mir-219a-1
- hsa-mir-1972-1
- hsa-mir-454
- hsa-mir-7-2
- hsa-mir-30c-1
- hsa-mir-1302-7
- hsa-mir-345
- hsa-mir-150
- hsa-mir-19b-1
- hsa-mir-433
- hsa-mir-92a-2
- hsa-mir-92a-1
- hsa-mir-30c-2
- hsa-mir-942
- hsa-mir-125b-1
- hsa-mir-101-1
- hsa-mir-210
- hsa-mir-148a
- hsa-mir-342
- hsa-mir-324
- hsa-mir-181b-2
- hsa-mir-26b
- hsa-mir-1180
- hsa-let-7e
- hsa-mir-1302-4
- hsa-mir-30b
- hsa-mir-155
- hsa-mir-7-3
- hsa-mir-7-1
- hsa-mir-33a
- hsa-mir-27a
- hsa-mir-505
- hsa-mir-30a
- hsa-mir-19b-2
- hsa-mir-466
